Organism: Drosophila melanogaster
Source: FlyEnrichr library GO Biological Process 2018
Set type: genes annotated to a Gene Ontology biological process

Genes (35):
Cdc45 Cdc7 CG3430 CG5790 CG8142 Ctf4 Dref Dsp1 EndoG Mcm10 mtDNA-helicase mtSSB Orc1 Orc2 Orc3 Orc4 Orc5 Orc6 PCNA PolA2 PolD1 PolD2 PolE1 PolE2 PolG1
PolG2 PolQ Prim1 Prim2 Psf2 rec RfC3 RfC38 RfC4 RPA1

Gene set: DNA-dependent DNA replication (GO:0006261)
